Organism: Mus musculus
Source: miEAA, GO Annotations mature

microRNAs (1):
- mmu-miR-145a-5p

microRNA set: regulation of collagen biosynthetic process (GO:0032965)
